Organism: Homo sapiens
Source: miEAA, NPInter mature

microRNAs (78):
- hsa-miR-568
- hsa-miR-4306
- hsa-miR-3134
- hsa-miR-1180-3p
- hsa-miR-520a-3p
- hsa-miR-103b
- hsa-miR-506-3p
- hsa-miR-1283
- hsa-miR-503-3p
- hsa-miR-3171
- hsa-miR-15b-5p
- hsa-miR-124-3p
- hsa-miR-4328
- hsa-miR-410-3p
- hsa-miR-630
- hsa-miR-4644
- hsa-miR-30a-3p
- hsa-miR-369-3p
- hsa-miR-7-1-3p
- hsa-miR-432-3p
- hsa-miR-30e-3p
- hsa-miR-579-3p
- hsa-miR-548d-3p
- hsa-miR-7-2-3p
- hsa-miR-488-3p
- hsa-miR-622
- hsa-miR-26a-2-3p
- hsa-miR-548c-3p
- hsa-miR-885-3p
- hsa-miR-511-5p
- hsa-miR-497-3p
- hsa-miR-570-3p
- hsa-miR-605-5p
- hsa-miR-340-3p
- hsa-miR-16-1-3p
- hsa-miR-222-3p
- hsa-miR-1264
- hsa-miR-30c-1-3p
- hsa-miR-4290
- hsa-miR-198
- hsa-miR-23b-3p
- hsa-miR-3132
- hsa-miR-223-3p
- hsa-miR-374b-3p
- hsa-miR-221-3p
- hsa-miR-1250-5p
- hsa-miR-924
- hsa-miR-205-3p
- hsa-miR-525-3p
- hsa-miR-93-3p
- hsa-miR-495-3p
- hsa-miR-26a-1-3p
- hsa-miR-374a-3p
- hsa-miR-1912-3p
- hsa-miR-4269
- hsa-miR-548v
- hsa-miR-4326
- hsa-miR-609
- hsa-miR-3180-3p
- hsa-miR-431-3p
- hsa-miR-583
- hsa-miR-3163
- hsa-miR-203a-3p
- hsa-miR-548x-3p
- hsa-miR-6835-3p
- hsa-miR-30d-3p
- hsa-miR-520d-3p
- hsa-miR-185-3p
- hsa-miR-524-3p
- hsa-miR-802
- hsa-miR-4264
- hsa-miR-424-5p
- hsa-miR-548g-3p
- hsa-miR-3148
- hsa-miR-1193
- hsa-miR-633
- hsa-miR-30b-3p
- hsa-miR-195-3p

microRNA set: ATP1A1
